ABplpapp
Caenorhabditis elegans, Alliance of Genome Resources curated wild-type expression

embryonic cell

Identifier: WBbt:0006420
Parent terms: is a embryonic cell

Genes expressed here (6):
- egl-18 (Putative transcription factor egl-18): (Nematoda Life Stage, in situ reporter) PMID:11532911
- elt-6 (Transcription factor elt-6): (Nematoda Life Stage, in situ reporter) PMID:11532911
- hlh-2 (Helix-loop-helix protein hlh-2): (Nematoda Life Stage, immunohistochemistry) PMID:9187144
- lin-12 (lin-12/Notch intracellular domain): (Nematoda Life Stage, in situ reporter) PMID:9012530
- pes-1 (Forkhead box protein pes-1): (Nematoda Life Stage, in situ reporter) PMID:8162851
- ten-1 (EGF-like domain-containing protein;Teneurin-1;Tox-GHH domain-containing protein): (Nematoda Life Stage, in situ reporter) PMID:15936327
